# positive regulation of fat cell differentiation

Organism: Xenopus tropicalis
Source: Gene Ontology annotations
Aspect: biological process
Evidence codes: IBA biological aspect of ancestor; IEA electronic annotation; ISS sequence or structural similarity

Any process that activates or increases the frequency, rate or extent of adipocyte differentiation.

Genes annotated directly (5):
- wdfy2 (WD repeat and FYVE domain containing 2): involved in, IBA
- aamdc (adipogenesis associated, Mth938 domain containing): involved in, IBA
- LOC116409442 (protein PELPK1-like): acts upstream of or within, IEA
- syap1 (synapse associated protein 1): acts upstream of or within, IEA
- crebl2 (cAMP responsive element binding protein-like 2): acts upstream of or within, ISS

Further genes annotated to more specific terms (1):
- metrnl (meteorin, glial cell differentiation regulator-like)

Identifier: GO:0045600
Synonyms: positive regulation of adipocyte cell differentiation; positive regulation of adipocyte differentiation; up regulation of fat cell differentiation; up-regulation of fat cell differentiation; upregulation of fat cell differentiation
Parent terms: is a positive regulation of cell differentiation; is a regulation of fat cell differentiation
Regulates: positively regulates fat cell differentiation
Child terms with annotated genes: positive regulation of brown fat cell differentiation (1)
